GO term: cytosolic transport
Species: Schizosaccharomyces pombe
Database: Gene Ontology annotations
Description: The directed movement of substances or organelles within the cytosol.
Identifier: GO:0016482
Parent terms: is a intracellular transport
Child terms with annotated genes: Golgi to endosome transport (11); retrograde transport, endosome to Golgi (39)
Aspect: biological process
Evidence codes: IEA electronic annotation

Genes annotated directly (2):
- apl4 (AP-1 complex subunit gamma): involved in, IEA
- vas2 (AP-1 complex subunit sigma): involved in, IEA

Further genes annotated to more specific terms (43):
apl2, apm1, atg20, cfr1, chc1, cnt6, dop1, ent3, gga21, gga22, mvp1, rgp1, ric1, ryh1, sec74, sft2, sip1, snx3, snx41, SPOM_SPAC1F5.03C, SPOM_SPAC23D3.13C, SPOM_SPAC26H5.07C, SPOM_SPAC8E11.05C, SPOM_SPBC18A7.02C, tca17,
tda3, trs120, trs130, trs20, vps10, vps17, vps26, vps29, vps35, vps45, vps5, vps51, vps52, vps53, vps54, vps55, vps68, vti1
